# trichostatin A

Organism: Homo sapiens
Source: Harmonizome dataset Guide to Pharmacology Chemical Ligands of Receptors
Set type: ligand (chemical)
Association: receptor-ligand (chemical) associations by expert curation
Measurement: association by literature curation

A trichostatin that has formula C17H22N2O3. (Chemical Entities of Biological Interest Ontology, CHEBI_46024)

Genes (9):
HDAC1 HDAC2 HDAC3 HDAC4 HDAC5 HDAC6 HDAC7 HDAC8 HDAC9

Link: http://www.guidetopharmacology.org/GRAC/LigandDisplayForward?ligandId=7005
